Reserpine
Homo sapiens, Harmonizome dataset HMDB Metabolites of Enzymes

An alkaloid found in the roots of Rauwolfia serpentina and R. vomitoria. (Chemical Entities of Biological Interest Ontology, CHEBI_28487)

Link: http://www.hmdb.ca/metabolites/HMDB14351
Set type: metabolite
Association: protein-metabolite associations by manual literature curation
Measurement: association by literature curation

Genes (7):
CYP3A5, ABCB11, SLC22A2, SLC22A1, ABCB1, ABCC2, SLC18A2
